Organism: Gallus gallus
Source: miEAA, GO Annotations indirect mature

microRNAs (1):
- gga-miR-375

microRNA set: cellular response to gamma radiation (GO:0071480)
